# Neutrophils

Organism: Homo sapiens
Source: PanglaoDB
Organ: Immune system
Germ layer: Mesoderm

Canonical markers (62):
ADAM8, ADPGK, ARG2, ASPRV1, BST1, C5AR1, CCL3, CCR1, CCRL2, CD14, CD177, CD24, CD33, CEACAM1, CEACAM8, CLEC4D, CLEC4E, CSF3R, CTSG, CXCL2, CXCR1, CXCR2, DEFA1, DEFA3, ELANE,
FCGR3A, FUT4, HDC, HP, IL1B, IL1R2, ITGAM, ITGAX, JAML, LCN2, LRG1, LTF, LYST, LYZ, MME, MMP8, MMP9, MPO, MYLK, NCF1, NLRP3, OSM, PECAM1, PILRA, PRTN3,
PSTPIP1, PTGS2, S100A4, S100A8, S100A9, SELL, SERPINB1, SLC1A5, SNX20, SORL1, TLR2, TREM1

Other markers (7):
- CRP (C-reactive protein)
- AZU1 (azurocidin 1)
- CFP (complement factor properdin)
- OAS3 (2'-5'-oligoadenylate synthetase 3)
- CAMP (cathelicidin antimicrobial peptide)
- DOCK8 (dedicator of cytokinesis 8)
- FCGR1A (Fc gamma receptor Ia)
